GO term: leukocyte activation involved in immune response
Species: Xenopus laevis
Database: Gene Ontology annotations
Description: A change in morphology and behavior of a leukocyte resulting from exposure to a specific antigen, mitogen, cytokine, cellular ligand, or soluble factor, leading to the initiation or perpetuation of an immune response.
Identifier: GO:0002366
Parent terms: is a cell activation involved in immune response; is a leukocyte activation
Child terms with annotated genes: myeloid cell activation involved in immune response (2); macrophage activation involved in immune response (2); lymphocyte activation involved in immune response (6)
Aspect: biological process
Evidence codes: IEA electronic annotation

Genes annotated directly (2):
- cracr2a.S (calcium release activated channel regulator 2A S homeolog): acts upstream of or within, IEA
- rab44.L (RAB44, member RAS oncogene family L homeolog): acts upstream of or within, IEA

Further genes annotated to more specific terms (8):
batf.L, nbn.L, rnf168.L, rnf8.L, rnf8.S, sanbr.L, sbno2.L, sbno2.S
